Organism: Homo sapiens
Source: DisGeNET, all sources
Class: Disease or Syndrome

Score 0.3 or more (1):
CTLA4

Score 0.1 to 0.3 (154):
FAS, IL6, TP53, IL10, KRAS, MEFV, MYD88, PTPRC, STAT3, FOXP3, ATM, CCND1, BRCA1, MS4A1, CD28, CR2, CYBB, IGH, IL2RA, PIK3CD, PRKCD, STAT1, ZAP70, TNFSF11, ABCA1,
ACP5, ADA, XIAP, APOA1, BRCA2, C1QA, C1R, C4A, CALR, CASP8, CD19, CD27, CD70, CD81, LRBA, CDKN2A, LYST, CLCN7, CCR1, CYBA, DNASE1L3, ELANE, GATA2, GPC3, HLA-B,
HLA-DRB1, IRF8, IFNGR1, IL2RB, IL2RG, IL7R, IL12A, IRAK1, ITK, JAK2, LCAT, LIG4, SH2D1A, SMAD4, MCM4, MIF, MPL, MVK, NCF2, NFKB1, NFKB2, NPM1, NUMA1, PML, PRF1,
PRKAR1A, PSMB4, PSMB8, PSMB9, RAB27A, RAG1, RAG2, RARA, REST, RMRP, RNF6, SMPD1, SPP1, STAT4, STAT5B, STIM1, TGFBR2, TLR4, TNFRSF1A, TNFRSF1B, TPP2, TSC1, TSC2, UNG, WT1,
XRCC4, ZBTB16, KLRC4, TNFSF12, PSTPIP1, TRIP13, PLAA, ADAMTS3, ISG15, GINS1, DLEC1, ARPC1B, TRIM28, TCIRG1, POU6F2, PALLD, VPS13A, TNFRSF13B, SMUG1, LAT, TRAC, ICOS, SNX10, POMP, WWOX,
ERAP1, TET2, BCOR, SLC29A3, CHD7, BTNL2, AICDA, NLRC4, NOD2, CARD9, DCLRE1C, NABP1, FAT4, TBL1XR1, PALB2, FIP1L1, OTULIN, NLRP3, TNFRSF13C, DIS3L2, LACC1, CCBE1, IL23R, H19, UBAC2,
IRF2BP2, NCF1, RNU4ATAC, IL12A-AS1

Score below 0.1, mostly text-mined (122):
BCL2 ALK B2M IFNG TNF CEACAM5 CCR7 ACE MME TCF3 TRBV20OR9-2 TFRC VEGFA CXCR4 MUC16 ACR ALB ALPP ANXA11 FASLG ABCC6 ATHS BAX CXCR5 BTK
C3 CASP10 RUNX1 CD34 CD38 CD79B CHGA CCR5 COX8A CRP HBEGF EFNA4 EGFR ESR1 ETV6 F2 FANCC FCER2 FH FOXC1 FOXJ1 FOLH1 GLB1 CCR10 GPR4
HAL ICAM1 CCN1 IGHG3 IL2 IL5 IL12RB1 ISG20 ITGA4 JAK3 LGALS3 MLN KMT2A NCAM1 NFE2L2 NT5E PAK3 PBX1 SERPINA5 PIK3CA PIK3CB PIK3CG PRKD1 PTH RET
CCL21 SDC1 SELL SLPI SMARCA4 TCP1 TG SCLC1 FZD9 RFXANK RIPK1 TNFSF13 TNFRSF6B NRP1 MYOM2 SPAG7 KEAP1 CXCL13 CCL27 KLRK1 PART1 ATRNL1 GPR162 PDLIM3 EML4
IGHV3OR16-7 IGHV3-69-1 ERVW-1 IL21R KRT76 KRT20 NAT10 STAP2 ASRGL1 ADGRV1 CARD11 NLRP12 C9orf72 MPEG1 CLEC4D MIR146A KLRC4-KLRK1 ERVK-20 ERVK-18 LOC102723407 LOC102724971 ERVK-32

Disease: Lymphadenopathy
UMLS: C0497156
